# late endosome membrane (GO:0031902)

Organism: Mus musculus
Source: miEAA, GO Annotations indirect mature

microRNAs (77):
mmu-miR-466a-5p mmu-miR-669a-5p mmu-miR-434-3p mmu-miR-17-5p mmu-miR-324-3p mmu-miR-466k mmu-miR-804 mmu-miR-466f-3p mmu-miR-1199-5p mmu-miR-490-3p mmu-miR-212-3p mmu-miR-155-5p mmu-miR-1967 mmu-miR-379-5p mmu-miR-3087-3p mmu-miR-466n-5p mmu-miR-669l-5p mmu-miR-206-3p mmu-miR-677-5p mmu-let-7b-5p mmu-miR-669b-5p mmu-miR-466n-3p mmu-miR-1896 mmu-miR-5101 mmu-miR-466l-5p
mmu-miR-34b-5p mmu-miR-129-5p mmu-miR-1a-3p mmu-miR-1193-5p mmu-miR-448-5p mmu-miR-298-5p mmu-miR-466i-3p mmu-miR-3085-3p mmu-miR-466m-3p mmu-miR-881-3p mmu-miR-669f-3p mmu-miR-1839-5p mmu-miR-694 mmu-miR-466p-5p mmu-miR-1187 mmu-miR-1950 mmu-miR-5114 mmu-miR-149-5p mmu-miR-136-5p mmu-miR-297a-5p mmu-miR-3470a mmu-miR-9-5p mmu-miR-224-5p mmu-miR-466o-3p mmu-miR-3470b
mmu-miR-329-3p mmu-miR-488-3p mmu-miR-3065-5p mmu-miR-709 mmu-miR-466q mmu-miR-26a-5p mmu-miR-145a-5p mmu-miR-425-5p mmu-miR-24-3p mmu-miR-362-3p mmu-miR-19b-3p mmu-miR-467f mmu-miR-132-3p mmu-miR-3064-5p mmu-miR-466i-5p mmu-miR-582-5p mmu-miR-466d-5p mmu-miR-340-5p mmu-miR-669f-5p mmu-miR-501-3p mmu-miR-500-3p mmu-miR-669p-5p mmu-miR-1897-5p mmu-miR-875-3p mmu-miR-466e-5p
mmu-miR-223-3p mmu-miR-15a-5p
